Organism: Gallus gallus
Source: Gene Ontology annotations
Aspect: biological process
Evidence codes: IBA biological aspect of ancestor; IEA electronic annotation

Genes annotated directly: involved in, IBA (5):
ADRA1D, AVPR1B, AVPR2C, OXTR, TBXA2R

Genes annotated directly: involved in, IEA (4):
- FGB (fibrinogen beta chain)
- FGG (fibrinogen gamma chain)
- HRH1 (histamine receptor H1)
- HRH2 (histamine receptor H2)

GO term: positive regulation of vasoconstriction
Any process that activates or increases the frequency, rate or extent of vasoconstriction.
Identifier: GO:0045907
Synonyms: up regulation of vasoconstriction; up-regulation of vasoconstriction; upregulation of vasoconstriction
Parent terms: is a regulation of vasoconstriction; is a positive regulation of multicellular organismal process
Regulates: positively regulates vasoconstriction
